Organism: Xenopus laevis
Source: Gene Ontology annotations
Aspect: cellular component
Evidence codes: IDA direct assay; IEA electronic annotation; ISS sequence or structural similarity

Genes annotated directly (11):
- c1h12orf43.L (chromosome 1 C12orf43 homolog L homeolog): located in, IDA PMID:25157132; IEA
- atr.L (ATR serine/threonine kinase L homeolog): is active in, ISS | located in, IEA
- nemp1.S: located in, IDA PMID:19167377; IDA PMID:25946333; IEA
- lmna.L (lamin A/C L homeolog): located in, IDA PMID:25157132; IEA
- chmp7.L (charged multivesicular body protein 7 L homeolog): located in, ISS; IEA
- ddx4.L (DEAD-box helicase 4 L homeolog): located in, IDA PMID:8150200
- nemp1.L: located in, IDA PMID:19167377; IDA PMID:25946333; IEA
- smpd4.L (sphingomyelin phosphodiesterase 4 L homeolog): located in, ISS; IEA
- banf1.S: located in, IDA PMID:19167377; IEA
- banf1.L: located in, IDA PMID:19167377; IEA
- tmem170a.S (transmembrane protein 170A S homeolog): located in, ISS; IEA

Genes annotated directly: located in, ISS (5):
chmp4b.L, nrm.L, pola1.S, ctdnep1.L, chmp2a.L

Genes annotated directly: located in, IEA (48):
- abcf1.L (ATP binding cassette subfamily F member 1 L homeolog)
- akap6.L (A-kinase anchoring protein 6 L homeolog)
- dst.L (dystonin L homeolog)
- emd.L (emerin L homeolog)
- emd.S (emerin S homeolog)
- ist1.L (increased sodium tolerance 1 homolog L homeolog)
- ist1.S (increased sodium tolerance 1 homolog S homeolog)
- itsn1.L (intersectin 1 L homeolog)
- kpnb1.S (karyopherin (importin) beta 1 S homeolog)
- lemd3.L (LEM domain containing 3 L homeolog)
- lemd3.S (LEM domain containing 3 S homeolog)
- lmnb1.S (lamin B1 S homeolog)
- lmnb2.L (lamin B2 L homeolog)
- lmnb2.S (lamin B2 S homeolog)
- lmnb3.L (lamin B3 L homeolog)
- lmnb3.S (lamin B3 S homeolog)
- lrrc59.S (leucine rich repeat containing 59 S homeolog)
- mad1l1.L (mitotic arrest deficient 1 like 1 L homeolog)
- napepld.L (N-acyl phosphatidylethanolamine phospholipase D L homeolog)
- napepld.S (N-acyl phosphatidylethanolamine phospholipase D S homeolog)
- nup155.L (nucleoporin 155kDa L homeolog)
- nup54.L (nucleoporin 54kDa L homeolog)
- nup54.S (nucleoporin 54kDa S homeolog)
- nup58.L (nucleoporin 58kDa L homeolog)
- nup58.S (nucleoporin 58kDa S homeolog)
- rae1.L (ribonucleic acid export 1 L homeolog)
- rae1.S (ribonucleic acid export 1 S homeolog)
- ran.L (RAN, member RAS oncogene family L homeolog)
- rangap1.S (Ran GTPase activating protein 1 S homeolog)
- rbm15b.L (RNA binding motif protein 15B L homeolog)
- rbm15b.S (RNA binding motif protein 15B S homeolog)
- rnf180.S (ring finger protein 180 S homeolog)
- rnf43.L (ring finger protein 43 L homeolog)
- rnf43.S (ring finger protein 43 S homeolog)
- sigmar1.L (sigma non-opioid intracellular receptor 1 L homeolog)
- syne1.L
- syne2.2.S
- syne2.L
- syne3.L
- tmem209.S (transmembrane protein 209 S homeolog)
- tmem43.L (transmembrane protein 43 L homeolog)
- tmpo.L (thymopoietin L homeolog)
- tmpo.S (thymopoietin S homeolog)
- tnpo3.L (transportin 3 L homeolog)
- tnpo3.S (transportin 3 S homeolog)
- tpr.S
- XB5993342.S (provisional ortholog of IST1 factor associated with ESCRT-III S homeolog)
- zc3hc1.L (zinc finger, C3HC-type containing 1 L homeolog)

Further genes annotated to more specific terms (106):
- adra1a.L (adrenoceptor alpha 1A L homeolog)
- adra1a.S (adrenoceptor alpha 1A S homeolog)
- adra1b.S (adrenoceptor alpha 1B S homeolog)
- ahctf1.L (AT-hook containing transcription factor 1 L homeolog)
- alox5ap.L (arachidonate 5-lipoxygenase activating protein L homeolog)
- alox5ap.S (arachidonate 5-lipoxygenase activating protein S homeolog)
- ambp.L (alpha-1-microglobulin/bikunin precursor L homeolog)
- bcl2.L (B-cell CLL/lymphoma 2 L homeolog)
- bcl2.S (B-cell CLL/lymphoma 2 S homeolog)
- bcl2l1.S (BCL2 like 1 S homeolog)
- ccnd2.L (cyclin D2 L homeolog)
- cept1.S (choline/ethanolamine phosphotransferase 1 S homeolog)
- clcc1.S (chloride channel CLIC-like 1 S homeolog)
- clic1.L (chloride intracellular channel 1 L homeolog)
- clic1.S (chloride intracellular channel 1 S homeolog)
- cnep1r1.S
- cptp.L (ceramide-1-phosphate transfer protein L homeolog)
- dnajc1.L (DnaJ heat shock protein family (Hsp40) member C1 L homeolog)
- dnajc1.S (DnaJ heat shock protein family (Hsp40) member C1 S homeolog)
- eny2.L (enhancer of yellow 2 homolog L homeolog)
- eny2.S (enhancer of yellow 2 homolog S homeolog)
- gchfr.L (GTP cyclohydrolase I feedback regulator L homeolog)
- gchfr.S (GTP cyclohydrolase I feedback regulator S homeolog)
- gltpd2.L (glycolipid transfer protein domain containing 2 L homeolog)
- gltpd2.S (glycolipid transfer protein domain containing 2 S homeolog)
- gnaq.S (guanine nucleotide binding protein (G protein), q polypeptide S homeolog)
- itprip.L (inositol 1,4,5-trisphosphate receptor interacting protein L homeolog)
- itprip.S (inositol 1,4,5-trisphosphate receptor interacting protein S homeolog)
- kash5.L (KASH domain containing 5 L homeolog)
- kash5.S (KASH domain containing 5 S homeolog)
- lbr.S (lamin B receptor S homeolog)
- lmnb1.L (lamin B1 L homeolog)
- lypla1.L (lysophospholipase 1 L homeolog)
- lypla1.S (lysophospholipase 1 S homeolog)
- maco1.L (macoilin 1 L homeolog)
- maco1.S (macoilin 1 S homeolog)
- mcm3ap.L (minichromosome maintenance complex component 3 associated protein L homeolog)
- nav3.L (neuron navigator 3 L homeolog)
- nav3.S (neuron navigator 3 S homeolog)
- ndc1.L (NDC1 transmembrane nucleoporin L homeolog)
- ndc1.S (NDC1 transmembrane nucleoporin S homeolog)
- noc4l.L (nucleolar complex associated 4 homolog L homeolog)
- noc4l.S (nucleolar complex associated 4 homolog S homeolog)
- nup107.S (nucleoporin 107kDa S homeolog)
- nup133.L (nucleoporin 133kDa L homeolog)
- nup153.L (nucleoporin 153kDa L homeolog)
- nup153.S (nucleoporin 153kDa S homeolog)
- nup160.L (nucleoporin 160kDa L homeolog)
- nup188.S (nucleoporin 188kDa S homeolog)
- nup205.S (nucleoporin 205kDa S homeolog)
- nup210.L (nucleoporin 210kDa L homeolog)
- nup214.L (nucleoporin 214 L homeolog)
- nup35.L (nucleoporin 35kDa L homeolog)
- nup35.S (nucleoporin 35kDa S homeolog)
- nup37.L (nucleoporin 37kDa L homeolog)
- nup42.L (nucleoporin 42 L homeolog)
- nup50.L (nucleoporin 50kDa L homeolog)
- nup50.S (nucleoporin 50kDa S homeolog)
- nup62.L (nucleoporin 62kDa L homeolog)
- nup85.L (nucleoporin 85kDa L homeolog)
- nup88.L (nucleoporin 88kDa L homeolog)
- nup88.S (nucleoporin 88kDa S homeolog)
- nup93.L (nucleoporin 93kDa L homeolog)
- osbpl3.L (oxysterol binding protein like 3 L homeolog)
- osbpl3.S (oxysterol binding protein like 3 S homeolog)
- osbpl8.L (oxysterol binding protein like 8 L homeolog)
- osbpl8.S (oxysterol binding protein like 8 S homeolog)
- plpp6.L (phospholipid phosphatase 6 L homeolog)
- plpp6.S (phospholipid phosphatase 6 S homeolog)
- ranbp2.L (RAN binding protein 2 L homeolog)
- rbm15.L (RNA binding motif protein 15 L homeolog)
- rbm15.S (RNA binding motif protein 15 S homeolog)
- rchy1l.L (ring finger and CHY zinc finger domain containing 1 like L homeolog)
- rnf13.L (ring finger protein 13 L homeolog)
- rnf13.S (ring finger protein 13 S homeolog)
- sec13.L
- sec13.S
- seh1l.L (SEH1 like nucleoporin L homeolog)
- seh1l.S (SEH1 like nucleoporin S homeolog)
- sephs1.L (selenophosphate synthetase 1 L homeolog)
- sephs1.S (selenophosphate synthetase 1 S homeolog)
- slc75a1.L (solute carrier family 75 member 1 L homeolog)
- slc75a1.S (solute carrier family 75 member 1 S homeolog)
- sort1.S (sortilin 1 S homeolog)
- spast.S (spastin S homeolog)
- sumo1.L (small ubiquitin like modifier 1 L homeolog)
- sumo1.S (small ubiquitin like modifier 1 S homeolog)
- sun1.L (Sad1 and UNC84 domain containing 1 L homeolog)
- sun1.S (Sad1 and UNC84 domain containing 1 S homeolog)
- sun2.L (Sad1 and UNC84 domain containing 2 L homeolog)
- sun2.S (Sad1 and UNC84 domain containing 2 S homeolog)
- syne3.S
- tmem120a.L (transmembrane protein 120A L homeolog)
- tmem120b.L (transmembrane protein 120B L homeolog)
- tmem120b.S (transmembrane protein 120B S homeolog)
- tmem147.S (transmembrane protein 147 S homeolog)
- tmem168.L (transmembrane protein 168 L homeolog)
- tmem168.S (transmembrane protein 168 S homeolog)
- tmem18.L (transmembrane protein 18 L homeolog)
- tmem18.S (transmembrane protein 18 S homeolog)
- tmem38a.L (transmembrane protein 38A L homeolog)
- tmem38a.S (transmembrane protein 38A S homeolog)
- tmem53.L (transmembrane protein 53 L homeolog)
- tmem53.S (transmembrane protein 53 S homeolog)
- unc50.L (unc-50 homolog L homeolog)
- unc50.S (unc-50 homolog S homeolog)

GO term: nuclear envelope
The double lipid bilayer that encloses the nucleus, separating its contents from the cytoplasm. It consists of an inner and outer nuclear membrane, with an intermembrane space (20-40 nm wide, also called the perinuclear space) between them. The envelope is supported by the nuclear lamina and contains nuclear pore complexes, which regulate molecular transport.
Identifier: GO:0005635
Parent terms: is a organelle envelope; part of nucleus; part of endomembrane system
Child terms with annotated genes: nuclear pore (38); nuclear lamina (7); nuclear membrane (103); microtubule organizing center attachment site (3); nuclear membrane protein complex (3)
